# senescence-associated heterochromatin focus

Organism: Canis lupus familiaris
Source: Gene Ontology annotations
Aspect: cellular component
Evidence codes: IEA electronic annotation; ISS sequence or structural similarity

A transcriptionally-silent heterochromatin structure present in senescent cells. Contains the condensed chromatin of one chromosome and is enriched for histone modifications. Thought to repress expression of proliferation-promoting genes.

Genes annotated directly (1):
- HMGA1 (high mobility group AT-hook 1): located in, ISS; IEA

Identifier: GO:0035985
Synonyms: SAHF; senescence-associated heterochromatin foci
Parent terms: is a heterochromatin
